microRNA set: CCCUCAU
Species: Sus scrofa
Database: miEAA, miRBase Seed family mature

microRNAs (1):
ssc-miR-9785-5p
